GO term: sphingomyelin phosphodiesterase activity
Species: Aspergillus nidulans FGSC A4
Database: Gene Ontology annotations
Description: Catalysis of the reaction: H2O + sphingomyelin = ceramide + choline phosphate + H+.
Identifier: GO:0004767
Synonyms: sphingomyelinase activity
Parent terms: is a phosphoric diester hydrolase activity; is a sphingophospholipase activity
Aspect: molecular function
Evidence codes: IEA electronic annotation

Genes annotated directly (2):
- ANIA_00392 (endonuclease/exonuclease/phosphatase family protein): enables, IEA
- ANIA_03927 (inositol phosphosphingolipid phospholipase): enables, IEA
